MP:0000195 decreased circulating calcium level
Mus musculus, Enrichr library MGI Mammalian Phenotype 2017

Set type: genes associated with a phenotype

Genes (52):
- Abcb4 (ATP-binding cassette, sub-family B member 4)
- Trpv5 (transient receptor potential cation channel, subfamily V, member 5)
- Pth (parathyroid hormone)
- Sag (S-antigen, retina and pineal gland (arrestin))
- Krt7 (keratin 7)
- Wwox (WW domain-containing oxidoreductase)
- Tfap2b (transcription factor AP-2 beta)
- Ppp3ca (protein phosphatase 3, catalytic subunit, alpha isoform)
- Adipor1 (adiponectin receptor 1)
- Akap9 (A kinase anchor protein 9)
- Gpsm1 (G-protein signalling modulator 1 (AGS3-like, C. elegans))
- Fam20c (FAM20C, golgi associated secretory pathway kinase)
- Agpat1 (1-acylglycerol-3-phosphate O-acyltransferase 1)
- Atp2b1 (ATPase, Ca++ transporting, plasma membrane 1)
- Mgat2 (mannoside acetylglucosaminyltransferase 2)
- Phex (phosphate regulating endopeptidase homolog, X-linked)
- GULOP
- Plvap (plasmalemma vesicle associated protein)
- Snx10 (sorting nexin 10)
- Dact3 (dishevelled-binding antagonist of beta-catenin 3)
- Cyp27b1 (cytochrome P450, family 27, subfamily b, polypeptide 1)
- Mmachc (methylmalonic aciduria cblC type, with homocystinuria)
- Il6st (interleukin 6 signal transducer)
- Tgif2 (TGFB-induced factor homeobox 2)
- Alb (albumin)
- Prpf6 (pre-mRNA splicing factor 6)
- Pitpnm1 (phosphatidylinositol transfer protein, membrane-associated 1)
- Gnas (GNAS complex locus)
- Usp24 (ubiquitin specific peptidase 24)
- Dbn1 (drebrin 1)
- Ddost (dolichyl-di-phosphooligosaccharide-protein glycotransferase)
- Cyb561 (cytochrome b-561)
- Zscan10 (zinc finger and SCAN domain containing 10)
- Scgb1a1 (secretoglobin, family 1A, member 1)
- Slc34a2 (solute carrier family 34 (sodium phosphate), member 2)
- Cpap (centrosome assembly and centriole elongation protein)
- Gcm2 (glial cells missing homolog 2)
- Tox3 (TOX high mobility group box family member 3)
- Rpia (ribose 5-phosphate isomerase A)
- Itgb3 (integrin beta 3)
- Med11 (mediator complex subunit 11)
- Tnfsf11 (tumor necrosis factor (ligand) superfamily, member 11)
- Slc38a10 (solute carrier family 38, member 10)
- Cd200 (CD200 molecule)
- Vdr (vitamin D (1,25-dihydroxyvitamin D3) receptor)
- Lypd3 (Ly6/Plaur domain containing 3)
- Lmnb1 (lamin B1)
- Dmp1 (dentin matrix protein 1)
- Eif4e3 (eukaryotic translation initiation factor 4E member 3)
- Cldn4 (claudin 4)
- Clk1 (CDC-like kinase 1)
- Casr (calcium-sensing receptor)
